# 1200014J11Rik

Organism: Mus musculus
Source: miEAA, miRTarBase mature

microRNAs (1):
mmu-miR-340-5p
